Gene list: PMC5889290-koni-07-04-1412909-s001.xlsx-GSC-exo Vs Fibro-exo Stat sign-Gene Name GSC
Species: Homo sapiens
Database: Enrichr library Rummagene transcription factors
Study: PMC5889290
Set type: gene sets mined from supplementary tables of open-access papers
Resource: https://rummagene.com/

Genes (945):
A1BG, A2M, AARS1, ABCA12, ABCB1, ABCB6, ABI1, ACAA1, ACAA2, ACADS, ACE, ACOT7, ACOT8, ACOX1, ACOX2, ACSL1, ACTR1A, ACTR1B, ACYP1, ADAD1, ADAM17, ADAMTS13, ADD1, ADGRL2, ADGRL3,
ADK, ADRA1B, AFDN, AFM, AFP, AGRN, AHCYL1, AHCYL2, AHSA1, AHSG, AIFM1, AKAP12, AKR1B10, AKR1B15, AKR1C1, AKR1C2, AKR1C3, AKR1C4, AKR7A2, AKR7A3, AKR7L, AKT1, ALAD, ALB, ALDH1A1,
ALDH1B1, ALDH2, ALDH3A1, ALDH7A1, ALDH8A1, ALDH9A1, ANK3, ANKH, ANPEP, ANXA3, ANXA6, ANXA7, AOX1, AP2A2, AP2B1, AP5M1, APCS, APEH, APH1A, APLP2, APOA4, APOM, APP, APRT, AQP1,
ARCN1, ARG1, ARGLU1, ARHGAP1, ARID5B, ARL3, ARPC1B, ARRDC1, ATG14, ATG4B, ATP1B1, ATP5F1A, ATP5F1B, ATP5PD, ATP6AP2, ATP6V1A, ATP6V1E1, ATRN, ATXN2, AXL, B4GALT1, BAIAP2, BASP1, BCAP31, BCCIP,
BDKRB2, BGN, BLK, BLVRA, BRCA2, BRK1, BST2, BTBD17, BTN2A1, BTN2A2, BTN2A3P, BUB3, BZW1, BZW2, C1QTNF3, C3, C4A, C4B, C4B_2, C5, C8B, C9, CA12, CA9, CACYBP,
CADM1, CALR, CAMK2D, CAND1, CAPG, CAPN2, CAPNS1, CARNS1, CASK, CAT, CAV1, CBR1, CCDC171, CCDC47, CCDC88C, CCNDBP1, CCNYL1, CCNYL2, CCNYL3, CCT2, CCT3, CCT4, CCT5, CCT6A, CCT7,
CCT8, CD248, CD44, CD63, CD70, CDC23, CDC37, CDCP1, CDH11, CDH13, CDH23, CDK4, CDK5, CDKN2A, CEMIP2, CEP290, CFAP100, CFB, CHMP1A, CHMP2B, CHMP3, CHP1, CKB, CLDN11, CLDN12,
CLDND1, CLEC11A, CLMP, CLPP, CLTB, CMKLR1, CMPK1, CNN3, CNNM3, CNP, CNTN1, COL12A1, COL15A1, COL1A1, COL1A2, COL3A1, COL6A1, COL6A2, COL6A3, COMP, COPA, CORO1A, COTL1, CPA1, CPB2,
CPM, CPN1, CPNE2, CPNE3, CPS1, CRIP1, CRYZ, CSNK1G1, CSNK2B, CSPG4, CTHRC1, CTPS1, CTSZ, CUTA, CXADR, CXCR4, CYFIP1, CYP2J2, CYRIB, CYSTM1, DAAM1, DAG1, DAPK3, DARS1, DBI,
DBN1, DBNL, DCBLD2, DCN, DCTN1, DCTN2, DDR1, DDT, DDTL, DDX3X, DECR1, DIP2B, DLG1, DNAH8, DNAJA1, DNM2, DNMT1, DOCK7, DPP4, DPP6, DPYS, DPYSL2, DPYSL3, DSC2, DSP,
DST, DTNA, DYM, DYNC1H1, DYNC1I2, DZANK1, ECE1, ECHS1, EDEM3, EEF1B2, EEF1D, EEPD1, EFNB2, EHBP1L1, EHD2, EHD4, EIF1AX, EIF1AY, EIF2S1, EIF3B, EIF3C, EIF3CL, EIF4H, EIF5A, EIF5AL1,
ELOC, EMILIN1, EMP1, ENG, ENO3, EPB41, EPB41L5, EPHA3, EPHB2, EPHB3, EPHB4, EPHX2, EPRS1, ERBIN, ESD, ETFB, EVA1A, EWSR1, EXD2, EXOC1, EXOC4, EXOC5, EXT1, F10, F11,
F11R, F13A1, F3, F5, FABP7, FAH, FAM227A, FAP, FARP1, FARP2, FASN, FAU, FBLN1, FDPS, FERMT3, FGA, FGB, FGF2, FGG, FMNL2, FMOD, FSD1L, FTH1, FTL, FYN,
FZD6, G6PD, GALK1, GALNT15, GAP43, GART, GAS6, GATM, GCAT, GCDH, GCHFR, GFPT2, GGCT, GIPC1, GJA1, GLB1, GLRX3, GLUD1, GLUD2, GLUL, GNA12, GNA13, GNAI1, GNAI3, GNAL,
GNAO1, GNB2, GNG2, GOSR1, GOT1, GPC4, GPM6B, GPR37, GPX3, GPX4, GRB2, GREM1, GRM2, GSN, GSTA1, GSTA2, GSTA3, GSTA5, GSTM3, GUSB, GYPC, H2BW1, HAO1, HBB, HBD,
HECTD1, HECW2, HEG1, HERC2, HGF, HGFAC, HIPK2, HMCN1, HNRNPA1, HNRNPA1L2, HNRNPA1L3, HNRNPD, HNRNPH1, HNRNPK, HPD, HPRT1, HSD17B10, HSPA1L, HSPA9, HSPD1, HSPG2, HTRA1, ICAM1, IDH1, IGF1R,
IGFALS, IGFBP3, IGFBP5, IGLL1, IGLL5, IGSF1, IL18R1, ILK, INPP4B, INS, IPO5, IPO9, IQGAP1, ISG15, ISOC1, ITCH, ITGA1, ITGA4, ITGA6, ITGA7, ITGB8, ITIH1, ITIH2, ITIH3, ITIH4,
ITPA, ITPR1, JADE3, JAG1, JAGN1, JAK1, KAT2B, KCNN4, KCTD11, KCTD12, KDM2B, KIAA0319L, KIF4A, KIF4B, KIF5B, KLC1, KNG1, KPNB1, KRIT1, KRT1, KRT10, KRT2, KRT9, LAMA4, LAMB1,
LAMC1, LAMP1, LAMTOR1, LAP3, LAPTM4A, LASP1, LCAT, LGALS3, LHFPL2, LLGL1, LMNA, LMOD3, LNPEP, LPAR1, LRP1, LRRC1, LRRC57, LSR, LTF, LUC7L2, LUM, LY75, LY75-CD302, LYPLA1, M6PR,
MACF1, MAP1B, MAP3K13, MAP4K4, MAPDA, MASP1, MAT1A, MCPH1, MDH1, MDH2, ME1, MEP1A, MET, MFGE8, MGAT2, MGRN1, MINK1, MME, MMP2, MOXD1, MPP1, MRAS, MRC2, MTAP, MTHFD1,
MTPN, MX1, MX2, MXRA8, MYCBP2, MYL12A, MYL12B, MYRFL, NACA, NAMPT, NAP1L1, NAP1L4, NAPG, NARS1, NAXE, NCAM1, NCKAP1, NCKAP5, NCOA4, NCOR1, NCSTN, NDFIP2, NEDD4, NEDD4L, NEDD8,
NHERF1, NHSL2, NHSL3, NNMT, NOA1, NPC1, NQO1, NRAS, NRCAM, NSFL1C, NSMCE2, NT5E, NUMB, OGN, OLA1, OMD, OSTF1, OTC, PA2G4, PABPC1, PABPC3, PACSIN2, PACSIN3, PAFAH1B1, PAFAH1B3,
PAICS, PAM, PAPPA, PARP4, PCBP2, PCCA, PCCB, PCDHGB5, PCNA, PCOLCE, PCYT2, PDCD10, PDGFRA, PDGFRB, PDLIM3, PDXK, PEX5, PFDN4, PFDN5, PGLS, PGM2L1, PI4KA, PIAS4, PICALM, PIK3CB,
PIR, PITPNM3, PKD1, PKLR, PLCD1, PLD3, PLEK, PLIN3, PLPPR5, PLSCR1, PLSCR3, PLTP, PLXNA1, PMPCA, PMVK, PNP, POFUT2, POLK, POSTN, PPA1, PPFIA3, PPIE, PPP1CA, PPP1CB, PPP1R7,
PPP2R2A, PPP5C, PRDM1, PRDX2, PRDX5, PRKACB, PRKAR1A, PRKAR2A, PRKDC, PROCR, PROS1, PRPF8, PRSS23, PSEN1, PSMC1, PSMC3, PSMC4, PSMC6, PSMD1, PSMD13, PSMD2, PSMD9, PSME1, PSME2, PTGFRN,
PTMA, PTPN13, PTPRA, PTTG1IP, PTX3, PVR, PXDN, PYGB, PZP, QSOX1, RAB12, RAB18, RAB22A, RAB31, RAB32, RAB34, RAB40C, RAB5A, RAB6A, RAB6C, RAB6D, RAB7A, RAB9A, RACK1, RALGPS1,
RANBP1, RAP1B, RAP1BL, RAP2C, RASA2, RASA3, RBP1, RBP4, RDH13, RDX, RECK, RELL1, RELN, REXO1, RFTN1, RGL1, RGN, RHBDF2, RHEB, RIF1, RIT1, RNF103-CHMP3, RNF40, RNH1, ROBO1,
ROR1, RPL10A, RPL11, RPL12, RPL13, RPL13A, RPL15, RPL17, RPL18, RPL18A, RPL21, RPL22, RPL23, RPL23A, RPL24, RPL27, RPL28, RPL29, RPL3, RPL32, RPL34, RPL35A, RPL37A, RPL37AP8, RPL4,
RPL6, RPL7, RPL7A, RPL8, RPLP0, RPLP0P6, RPLP1, RPLP2, RPS10, RPS11, RPS12, RPS13, RPS14, RPS15, RPS15A, RPS16, RPS17, RPS18, RPS19, RPS2, RPS20, RPS25, RPS26, RPS26P11, RPS29,
RPS3, RPS3A, RPS4X, RPS5, RPS6, RPS7, RPS8, RPS9, RPSA, RPSA2, RPUSD2, RTN4, RUVBL1, RUVBL2, RXFP1, S100A13, S100A4, SACK1C, SACS, SCAMP4, SCAPER, SCARB1, SCG2, SCN1B, SCRIB,
SCRN1, SEC14L2, SEC23A, SENP6, SERBP1, SERINC3, SERPINA10, SERPINA3, SERPINA7, SERPINB6, SERPIND1, SERPINE1, SERPINF1, SFN, SFRP1, SFT2D2, SGCD, SH3BGRL, SH3BGRL3, SH3GL1, SH3PXD2B, SHANK1, SHBG, SHTN1, SKP1,
SLC12A2, SLC12A4, SLC16A3, SLC19A1, SLC1A3, SLC22A10, SLC22A23, SLC22A25, SLC22A9, SLC26A2, SLC26A3, SLC29A2, SLC38A1, SLC38A5, SLC39A14, SLC43A3, SLC44A1, SLC44A2, SLC4A1, SLC4A7, SLC5A3, SLC6A8, SLC7A1, SLC7A2, SLC7A3,
SMCO3, SMPD2, SMS, SND1, SNRPB, SNRPD1, SNRPD3, SNRPE, SNTB2, SNX27, SNX9, SOD1, SPATA2L, SPEG, SPN, SPP1, SPP2, SPRY2, SRGAP2, SRI, SRP14, SRSF1, SRSF2, SRSF3, SRY,
SSB, ST8SIA2, STAM2, STAT1, STAT3, STIM2, STIP1, STK10, STK24, STK26, STMN1, STUB1, STX3, STX7, STXBP1, SULT1E1, SUMO2, SURF4, SUSD2, SVEP1, SVIP, SWAP70, SYT1, SYTL4, TAGLN,
TAOK1, TARS1, TBCA, TBCB, TCAF1, TCP1, TELO2, TENM2, TERT, TF, TFRC, TGFBI, TGFBR1, THBS1, THBS4, THY1, TIMP3, TKT, TLN1, TLN2, TLR5, TM4SF1, TM9SF2, TMA7, TMA7B,
TMEM100, TMEM163, TMEM179B, TMEM47, TMEM59, TNC, TNFRSF11B, TNFRSF21, TNIK, TOLLIP, TOM1, TOM1L1, TOM1L2, TPM3, TPM4, TPP2, TPPP3, TRIM32, TRPA1, TRPV3, TSPAN3, TSPAN4, TSPAN6, TSR1, TST,
TUBB1, TUBB2A, TUBB2B, TWF1, TXNL1, TXNRD1, TYRO3, UACA, UBA1, UBA6, UBAC2, UBE2D3, UBE2L3, UBE2L5, UBE2M, UBTD1, UCHL3, UPP1, UROD, USP14, USP5, UTRN, VANGL1, VASN, VBP1,
VLDLR, VPS4B, VSNL1, VTI1B, VTN, WARS1, WASF2, WNT5A, WNT5B, XRCC6, YARS1, YES1, YKT6, ZBBX, ZBTB43, ZC3HAV1, ZDHHC5, ZHX2, ZNF239, ZYX
